Gene set: Absent Deltoid Tuberosity MP:0004354
Species: Mus musculus
Database: Enrichr library MGI Mammalian Phenotype Level 4 2024
Set type: genes associated with a phenotype
Resource: http://www.informatics.jax.org/

Genes (9):
Amer1, Bmper, Cacna1s, Nabp2, Runx2, Scx, Sox9, Tgfb2, Tgfbr3
